# AFF3 human tf ARCHS4 coexpression

Organism: Homo sapiens
Source: Enrichr library ARCHS4 TFs Coexp
Set type: genes whose expression correlates most with the named gene across public RNA-seq samples
Resource: http://amp.pharm.mssm.edu/archs4

Genes (299):
KIF1B, MIPOL1, CADM2, TCF4, NSG2, RCSD1, GUCY1A2, SZT2, CCDC91, MEF2C, ARID4B, KCNK12, CNR2, SECISBP2L, CFAP69, CORO2B, MBD5, C12orf76, PRKCB, FAM228B, ARK2C, MPPED1, CXCR4, ARHGEF9, RAB3GAP2,
TTLL7, ST8SIA2, POTEKP, ADCY1, SEC14L1P1, CPT1C, MTRFR, ZMYND11, RP11-849F2.7, LRP2, GLIPR1L2, SNX29P1, CCDC144A, INTU, ORAI2, ADAMTSL3, RP11-611L7.2, KAT6B, GRIA2, NEK10, CHL1, SCAI, MYT1L, FCRL2, KCNB1,
RP11-536C10.3, FRMD4B, RP11-749H20.3, B3GAT1, RP11-57K17.1, PTPRT, KIAA2012, UNC80, SCB-64M4.1, SCN3B, ZNF471, GOLGA2P5, FNBP4, CD79A, SSBP2, ANK2, DDHD1, ATP8A2P1, STIM2, SLC8A1, PARP15, PLEKHA5, C2orf92, ZC3H11D, PCLO,
PAGE4, RABL2A, PCDHB4, FNDC4, FRK, KCNQ3, WDPCP, ANKRD12, RUFY3, HTN1, FRY, PAX5, AKAP9, PTPRD, FBXO44, CIITA, SYT1, ARID1B, TNRC6A, PPIP5K2, BANK1, CCDC158, CYB5R5, ZNF445, FCRL1,
ZNF37BP, CEP170, SPIB, ARHGAP21, RP11-454F8.2, ASB3, CNR1, EPPIN, YPEL1, AUTS2, LONRF2, NTRK2, NRIP1, CCDC169, CCDC88A, CACNG8, AC008565.1, CCDC125, PBX4, PRDM2, CD37, KCND2, AL023806.1, ZNF382, LDHAL6CP,
LINC02898, ANKRD36C, RALGPS2, TCAF2, WTIP, DPY19L2P2, FAM241A, ATP9B, SLFN12L, CYSLTR1, RP11-274J7.3, POTEC, CDK14, FBXL2, PRKACB, CLVS2, NXNL2, BCL7A, IGFL4, CROCCP3, NIBAN3, SYNJ1, CDK19, FRRS1L, SCN3A,
TUBA1A, GAREM1, CCDC30, POU3F2, TRIM2, TAF1L, LDLRAD4, CUX2, NOPCHAP1, OLA1P3, BACH2, DPP10, LRRC37A2, TPH2, KIDINS220, TCEANC, NCAM1, CEP97, NREP, VPS13B, POU3F3, CLLU1, AKT3, TBCK, CYB5R4,
MCF2L2, SRGAP3, BLK, KIAA1328, ZNF280D, PHF6, SETDB2, GPR12, RWDD4P1, TBC1D9, KIAA1549, WDR7, ASH1L, MAPT, TMOD2, MDM4, PPFIA2, TAFA1, MAP1B, CEP112, DMXL1, CTDSPL2, ZBTB8B, CDKL5, POTEI,
KMT2E, SMARCC2, BLOC1S6, GRIN2B, EFCAB6, TIGD1, MYO5A, RP11-307A17.2, CYP46A1, SPATA6L, ALPK1, CLN5, STARD9, EPM2AIP1, ZSCAN30, DLG2, NPAS3, UPF3AP2, FSIP2, AKR1B15, CD19, KCNV1, SGIP1, ADAM32, DCLK2,
TEX35, TNRC6B, AKAP6, SEPTIN3, NSD3, NTRK3, HTRA4, OR10V3P, ZMAT1, ANKS1B, CELF2, ANKRD36BP2, CTCF, GNG7, NPIPB1P, TTC14, MORC4, BMS1P1, EXOG, DYNC1I1, HECW1, CCDC122, LRRC7, KALRN, CEP128,
MAGI2, TTC3, SETBP1, KLF8, RP11-455G16.1, ZNF891, PLXNA4, GOLGA6L9, RBBP6, ODF2L, GRM7, FCRL5, GTF2IRD2, GRIA1, FBXO15, ANKRD36, RP11-153M7.3, SHISA9, CACNB4, FCRL3, NF1, ELMOD1, CDK5R1, SLITRK1, ZNF37A,
NCOA6, RPAP2, CTNND2, ARL17B, ZNF91, ASTN2, HECTD4, ZBTB11, TBC1D32, GLRA3, SHPRH, ANKRD20A19P, MATCAP2, POGZ, ANKRD36B, THAP12P9, RP11-124L9.2, ATCAY, RP3-403A15.5, TMEM212, MAP2, DCLK1, PRKCE, ANKLE1
